Organism: Rattus norvegicus
Source: Gene Ontology annotations
Aspect: molecular function
Evidence codes: IBA biological aspect of ancestor; IEA electronic annotation; IPI physical interaction; ISO sequence orthology; ISS sequence or structural similarity

Genes annotated directly (11):
- Pla2g4a (phospholipase A2 group 4A): enables, IPI with Kat5 PMID:11416127
- Kansl1 (KAT8 regulatory NSL complex subunit 1): enables, IBA
- Nr3c2 (nuclear receptor subfamily 3, group C, member 2): enables, IPI with RGD:1348463 PMID:10847590
- Sp1 (Sp1 transcription factor): enables, IPI with Ep300 PMID:19765194
- Kansl1l (KAT8 regulatory NSL complex subunit 1-like): enables, IBA
- Med1 (mediator complex subunit 1): enables, IPI with RGD:619553 PMID:10037764
- Creb1 (cAMP responsive element binding protein 1): enables, IPI with Ep300 PMID:22357921
- Mef2a (myocyte enhancer factor 2a): enables, ISS; ISO
- Kat2b: enables, IPI with Ep300 PMID:20870727
- Ets1 (ETS proto-oncogene 1, transcription factor): enables, IPI with Ep300 PMID:22357921
- Zbtb7a (zinc finger and BTB domain containing 7A): enables, ISO; ISS PMID:15337766

Genes annotated directly: enables, ISO (13):
- Bcas3 (BCAS3, microtubule associated cell migration factor)
- Cited2 (Cbp/p300 interacting transactivator with ED-rich tail 2)
- Egr1 (early growth response 1)
- Eid1 (EP300 interacting inhibitor of differentiation 1)
- Foxp3 (forkhead box P3)
- Gli3 (GLI family zinc finger 3)
- Myocd (myocardin)
- Nr4a3 (nuclear receptor subfamily 4, group A, member 3)
- Pax6 (paired box 6)
- Sirt2 (sirtuin 2)
- Stat1 (signal transducer and activator of transcription 1)
- Stat4 (signal transducer and activator of transcription 4)
- Trip4 (thyroid hormone receptor interactor 4)

Genes annotated directly: enables, IEA; ISO (7):
Cebpb, Ecd, Msx3, Mtf1, Pcna, Taf7, Trim68

GO term: histone acetyltransferase binding
Binding to an histone acetyltransferase.
Identifier: GO:0035035
Synonyms: histone acetylase binding
Parent terms: is a enzyme binding
